Organism: Danio rerio
Source: Gene Ontology annotations
Aspect: biological process
Evidence codes: IMP mutant phenotype

Genes annotated directly (1):
- dhx30 (DExH-box helicase 30): acts upstream of or within, IMP PMID:34020708

GO term: regulation of cellular response to heat
Any process that modulates the frequency, rate or extent of cellular response to heat.
Identifier: GO:1900034
Synonyms: regulation of cellular response to heat stress
Parent terms: is a regulation of cellular response to stress
Regulates: regulates cellular response to heat
